VRK3 (Homo sapiens): relations recorded in curated interaction databases

VRK3 interacts with ACTA1 (BioGRID) [PMID 28927264]; AIM2 (IntAct/BioGRID) [PMID 25665578]; ALYREF (BioGRID) [PMID 28927264]; ANKRD50 (BioGRID) [PMID 33961781]; ATXN2 (BioGRID) [PMID 28927264]; BANF1 (BioGRID) [PMID 28927264]; BCLAF1 (BioGRID) [PMID 28927264]; BICD2 (BioGRID) [PMID 28927264]; BLOC1S5-TXNDC5 (BioGRID) [PMID 33961781]; BTF3 (BioGRID) [PMID 33644029]; C16orf87 (BioGRID) [PMID 33961781]; CBX1 (IntAct/BioGRID) [PMID 26496610]; CCNB1 (BioGRID) [PMID 28927264]; CCT2 (BioGRID) [PMID 28927264]; CCT5 (BioGRID) [PMID 28927264]; CDC37 (BioGRID) [PMID 28927264]; CFL1 (BioGRID) [PMID 28927264]; CHD7 (BioGRID) [PMID 28927264]; CLNS1A (BioGRID) [PMID 28927264]; CLUAP1 (BioGRID) [PMID 28927264]; CMYA5 (BioGRID) [PMID 28927264]; CNTRL (BioGRID) [PMID 28927264]; CSNK2B (IntAct/BioGRID) [PMID 21900206]; CTNNB1 (BioGRID) [PMID 27684187]; DHX15 (BioGRID) [PMID 28927264].
VRK3 interacts with DSG1 (IntAct) [PMID 17353931]; DYNC2LI1 (BioGRID) [PMID 28927264]; EEF1G (BioGRID) [PMID 28927264]; EEF2 (BioGRID) [PMID 28927264]; EMD (BioGRID) [PMID 28927264]; EMX2 (BioGRID) [PMID 33961781]; ESR1 (IntAct/BioGRID) [PMID 31527615]; EZH1 (BioGRID) [PMID 33961781]; FBXO7 (BioGRID) [PMID 27503909]; FOXD3 (IntAct/BioGRID) [PMID 25609649]; FOXP1 (IntAct/BioGRID) [PMID 25609649]; GEMIN6 (IntAct/BioGRID) [PMID 32707033]; H1-4 (BioGRID) [PMID 28927264]; H2AC14 (BioGRID) [PMID 28927264]; H2BC14 (BioGRID) [PMID 28927264]; H2BC21 (BioGRID) [PMID 28927264]; H3-3A (BioGRID) [PMID 28927264, 36089195]; H3-3B (BioGRID) [PMID 28927264, 36089195]; H4C1 (BioGRID) [PMID 28927264, 30804502]; H4C11 (BioGRID) [PMID 28927264, 30804502]; H4C12 (BioGRID) [PMID 28927264, 30804502]; H4C13 (BioGRID) [PMID 28927264, 30804502]; H4C14 (BioGRID) [PMID 28927264, 30804502]; H4C15 (BioGRID) [PMID 28927264, 30804502]; H4C16 (BioGRID) [PMID 28927264, 30804502].
VRK3 interacts with H4C2 (BioGRID) [PMID 28927264, 30804502]; H4C3 (BioGRID) [PMID 28927264, 30804502]; H4C4 (BioGRID) [PMID 28927264, 30804502]; H4C5 (BioGRID) [PMID 28927264, 30804502]; H4C6 (BioGRID) [PMID 28927264, 30804502]; H4C8 (BioGRID) [PMID 28927264, 30804502]; H4C9 (BioGRID) [PMID 28927264, 30804502]; HMGA1 (BioGRID) [PMID 33961781]; HMGA2 (BioGRID) [PMID 33961781]; HNF4A (BIND) [PMID 14988562]; HNRNPA1 (BioGRID) [PMID 28927264]; HNRNPA2B1 (BioGRID) [PMID 28927264]; HNRNPC (BioGRID) [PMID 28927264]; HNRNPK (BioGRID) [PMID 28927264]; HNRNPM (BioGRID) [PMID 28927264]; HNRNPR (BioGRID) [PMID 28927264]; HNRNPU (BioGRID) [PMID 28927264]; HSP90AA1 (BioGRID) [PMID 28927264]; HSPA1A (BioGRID) [PMID 28927264]; HSPA1B (BioGRID) [PMID 28927264]; HSPA4 (BioGRID) [PMID 28927264]; HSPA6 (BioGRID) [PMID 28927264]; HSPA7 (BioGRID) [PMID 28927264]; HSPA8 (BioGRID) [PMID 28927264]; HSPD1 (BioGRID) [PMID 28927264].
VRK3 interacts with IFI6 (BioGRID) [PMID 33961781]; IRF2 (IntAct/BioGRID) [PMID 30833792]; JARID2 (BioGRID) [PMID 28927264]; JUN (IntAct) [PMID 25609649]; KCTD17 (BioGRID) [PMID 28927264]; KCTD2 (BioGRID) [PMID 28927264]; LMTK3 (BioGRID) [PMID 28927264]; MAP4K1 (BioGRID) [PMID 28927264]; MAX (IntAct/BioGRID) [PMID 25609649]; MOB2 (BioGRID) [PMID 28927264]; MYCBP (BioGRID) [PMID 28927264]; NCL (BioGRID) [PMID 28927264]; NKX2-1 (BioGRID) [PMID 28192407]; NPM1 (BioGRID) [PMID 28927264]; NR2C2 (BioGRID) [PMID 30463901]; NR2E1 (IntAct/BioGRID) [PMID 26186194, 28514442, 33961781]; OGT (BioGRID) [PMID 32994395]; PARP1 (BioGRID) [PMID 28927264]; PAX5 (BioGRID) [PMID 25609649]; PCYT1A (BioGRID) [PMID 28927264]; PDCD11 (IntAct/BioGRID) [PMID 32707033]; PLEKHA4 (BioGRID) [PMID 31091453]; PLK1 (IntAct/BioGRID) [PMID 21900206]; PPP1CA (BioGRID) [PMID 28927264]; PPP1CB (BioGRID) [PMID 28927264].
VRK3 interacts with PPP2R5B (BioGRID) [PMID 28927264]; PRDX1 (BioGRID) [PMID 28927264]; PRKCE (IntAct/BioGRID) [PMID 32707033]; PRNP (BioGRID) [PMID 36543142]; PSMA4 (BioGRID) [PMID 28927264]; PSME3 (IntAct/BioGRID) [PMID 32707033]; PSME3IP1 (IntAct/BioGRID) [PMID 32707033]; RAF1 (BioGRID) [PMID 36244648]; RAN (IntAct) [PMID 18617507]; RARA (BioGRID) [PMID 28927264]; RB1CC1 (BioGRID) [PMID 34226595]; RCBTB2 (BioGRID) [PMID 35271311]; RPL10A (BioGRID) [PMID 28927264]; RPL11 (BioGRID) [PMID 28927264]; RPL12 (BioGRID) [PMID 28927264]; RPL13 (BioGRID) [PMID 28927264]; RPL14 (BioGRID) [PMID 28927264]; RPL17 (BioGRID) [PMID 28927264]; RPL18A (BioGRID) [PMID 28927264]; RPL21 (BioGRID) [PMID 28927264]; RPL23A (BioGRID) [PMID 28927264]; RPLP1 (BioGRID) [PMID 28927264]; RPLP2 (BioGRID) [PMID 28927264]; RPS10 (BioGRID) [PMID 28927264]; RPS14 (BioGRID) [PMID 28927264].
VRK3 interacts with RPS15A (BioGRID) [PMID 28927264]; RPS17 (BioGRID) [PMID 28927264]; RPS18 (BioGRID) [PMID 28927264]; RPS20 (BioGRID) [PMID 28927264]; RPS24 (BioGRID) [PMID 28927264]; RPS3A (BioGRID) [PMID 28927264]; RPS7 (BioGRID) [PMID 28927264]; SCAPER (BioGRID) [PMID 28927264]; SCRT1 (BioGRID) [PMID 33961781]; SLC25A6 (BioGRID) [PMID 28927264]; SNRPD1 (BioGRID) [PMID 28927264]; SNRPN (BioGRID) [PMID 28927264]; SORT1 (IntAct/BioGRID) [PMID 32707033]; SOX2 (BioGRID) [PMID 34732716]; SP4 (IntAct/BioGRID) [PMID 28514442, 33961781]; SPIN1 (BioGRID) [PMID 28927264]; SPINDOC (BioGRID) [PMID 28927264]; SQSTM1 (IntAct/BioGRID) [PMID 32707033]; SRF (IntAct) [PMID 35016035]; TAB1 (BioGRID) [PMID 28927264]; TCF7L2 (IntAct/BioGRID) [PMID 30833792]; TCP1 (BioGRID) [PMID 28927264]; TP53 (BioGRID) [PMID 28927264, 32807901]; TSG101 (IntAct) [PMID 19549727]; TUBA1C (BioGRID) [PMID 28927264].
VRK3 interacts with TUBB (BioGRID) [PMID 28927264]; TUBB4B (BioGRID) [PMID 28927264]; TWF2 (IntAct/BioGRID) [PMID 17353931]; TXNDC5 (IntAct/BioGRID) [PMID 26186194, 28514442]; UBQLN2 (BioGRID) [PMID 30442662]; UQCR11 (BioGRID) [PMID 33961781]; USP54 (BioGRID) [PMID 33961781]; VIM (BioGRID) [PMID 28927264]; VRK1 (IntAct) [PMID 18617507]; XRCC5 (BioGRID) [PMID 28927264]; XRCC6 (BioGRID) [PMID 28927264]; YTHDF2 (BioGRID) [PMID 28927264]; YWHAQ (BioGRID) [PMID 28927264]; ZNF524 (IntAct/BioGRID) [PMID 26186194, 28514442, 33961781].